Gene set: Rhinitis, Allergic
Species: Homo sapiens
Database: Enrichr library PhenGenI Association 2021
Set type: genes mapped to variants associated with a trait
Resource: https://www.ncbi.nlm.nih.gov/gap/phegeni

Genes (41):
- RANP3 (RAN pseudogene 3)
- ZNF671 (zinc finger protein 671)
- LAMA3 (laminin subunit alpha 3)
- FTO (FTO alpha-ketoglutarate dependent dioxygenase)
- NKAIN3 (sodium/potassium transporting ATPase interacting 3)
- POLR1F (RNA polymerase I subunit F)
- LINC00705 (long independently transcribed non-coding RNA 705)
- PMP22 (peripheral myelin protein 22)
- PCSK9 (proprotein convertase subtilisin/kexin type 9)
- ABCA1 (ATP binding cassette subfamily A member 1)
- CHRDL2 (chordin like 2)
- DYRK4 (dual specificity tyrosine phosphorylation regulated kinase 4)
- RPS9P2 (ribosomal protein S9 pseudogene 2)
- AKR1E2 (aldo-keto reductase family 1 member E2)
- LUZP2 (leucine zipper protein 2)
- BSND (barttin CLCNK type accessory subunit beta)
- BDH1 (3-hydroxybutyrate dehydrogenase 1)
- ZNF776 (zinc finger protein 776)
- OSTF1 (osteoclast stimulating factor 1)
- IZUMO3 (IZUMO family member 3)
- CDRT8 (CMT1A duplicated region transcript 8)
- SYCP2L (synaptonemal complex protein 2 like)
- MRPL49P2 (mitochondrial ribosomal protein L49 pseudogene 2)
- FERD3L (Fer3 like bHLH transcription factor)
- LINC00486 (long independently transcribed non-coding RNA 486)
- RAD51AP1 (RAD51 associated protein 1)
- TUSC1 (tumor suppressor candidate 1)
- CYCSP42 (CYCS pseudogene 42)
- LOC101927421 (uncharacterized LOC101927421)
- FGF20 (fibroblast growth factor 20)
- RPS2P38 (ribosomal protein S2 pseudogene 38)
- RBFOX1 (RNA binding fox-1 homolog 1)
- HMGB3P18 (high mobility group box 3 pseudogene 18)
- RBX1 (ring-box 1)
- PRDM16 (PR/SET domain 16)
- LINC01426 (long independently transcribed non-coding RNA 1426)
- ST8SIA2 (ST8 alpha-N-acetyl-neuraminide alpha-2,8-sialyltransferase 2)
- NRIP1 (nuclear receptor interacting protein 1)
- RNU1-18P (RNA, U1 small nuclear 18, pseudogene)
- DLG1-AS1 (DLG1 antisense RNA 1)
- OTX2P1 (OTX2 pseudogene 1)
